Organism: Drosophila melanogaster
Source: FlyEnrichr library GO Biological Process GeneRIF
Set type: genes linked to the term through PubMed papers that mention both

Genes (24):
- Nlg3 (Neuroligin 3)
- Egfr (Epidermal growth factor receptor)
- mira (miranda)
- SAK (Sak kinase)
- neur (neuralized)
- Tace (tace)
- Fbxl4 (F box and leucine-rich-repeat gene 4)
- Cdk5 (Cyclin-dependent kinase 5)
- Pgam5 (Phosphoglycerate mutase 5)
- ana2 (anastral spindle 2)
- alphaTub84B (alpha-Tubulin at 84B)
- Ubqn (Ubiquilin)
- ATP6AP2 (ATPase H+ transporting accessory protein 2)
- Graf (GTPase regulator associated with FAK)
- shg (shotgun)
- cindr (CIN85 and CD2AP related)
- Acn (Acinus)
- aPKC (atypical protein kinase C)
- N (Notch)
- mib1 (mind bomb 1)
- Delta (delta)
- foxo (forkhead box, sub-group O)
- fra (frazzled)
- Col4a1 (Collagen type IV alpha 1)

Gene set: co-translational protein modification (GO:0043686)
